GO term: cellular response to cGMP
Species: Caenorhabditis elegans
Database: Gene Ontology annotations
Description: Any process that results in a change in state or activity of a cell (in terms of movement, secretion, enzyme production, gene expression, etc.) as a result of a cGMP (cyclic GMP, guanosine 3',5'-cyclophosphate) stimulus.
Identifier: GO:0071321
Synonyms: cellular response to 3',5' cGMP; cellular response to 3',5'-cGMP; cellular response to cyclic GMP; cellular response to guanosine 3',5'-cyclophosphate
Parent terms: is a response to cGMP; is a cellular response to nitrogen compound; is a cellular response to oxygen-containing compound
Aspect: biological process
Evidence codes: IMP mutant phenotype

Genes annotated directly (3):
- daf-7 (Dauer larva development regulatory growth factor daf-7): involved in, IMP (causally upstream of positive regulation of gene expression) PMID:19489741
- daf-11 (Receptor-type guanylate cyclase daf-11;guanylate cyclase): involved in, IMP (causally upstream of positive regulation of gene expression) PMID:19489741
- gpa-3 (Guanine nucleotide-binding protein alpha-3 subunit): involved in, IMP (causally upstream of positive regulation of gene expression) PMID:19489741
